Organism: Homo sapiens
Source: Probes & Drugs

Targets (11):
- ALDH1A1 (aldehyde dehydrogenase 1 family member A1): biochemical pActivity 4.53
- PMP22 (peripheral myelin protein 22): biochemical pActivity 4.12
- PARC: inhibitor
- HSD17B10 (hydroxysteroid 17-beta dehydrogenase 10): biochemical pActivity 4.5
- GYRA: inhibitor
- HPGD (15-hydroxyprostaglandin dehydrogenase): biochemical pActivity 4.53
- GYRB: inhibitor; drug target
- TOP2B (DNA topoisomerase II beta): inhibitor
- KDM4E (lysine demethylase 4E): biochemical pActivity 4.53
- NFO: biochemical pActivity 5.25
- TOP2A (DNA topoisomerase II alpha): inhibitor

Compound: LOMEFLOXACIN
